Organism: Rattus norvegicus
Source: Alliance of Genome Resources disease annotations
Evidence codes: IEA electronic annotation

Associated genes (1):
- Glis2 (GLIS family zinc finger 2): implicated via orthology, IEA based on GLIS2 (Hsa), Glis2 (Mmu)

Disease: nephronophthisis 7
A nephronophthisis that has material basis in homozygous mutation in the GLIS2 gene on chromosome 16p13.
Identifier: DOID:0111116
Synonyms: NPHP7
Parent terms: is a nephronophthisis
